negative regulation of smooth muscle cell apoptotic process
Rattus norvegicus, Gene Ontology annotations

Any process that stops, prevents, or reduces the frequency, rate, or extent of smooth muscle cell apoptotic process.

Identifier: GO:0034392
Synonyms: down regulation of smooth muscle cell apoptosis; down-regulation of smooth muscle cell apoptosis; downregulation of smooth muscle cell apoptosis; negative regulation of SMC apoptosis
Parent terms: is a negative regulation of muscle cell apoptotic process; is a regulation of smooth muscle cell apoptotic process
Regulates: negatively regulates smooth muscle cell apoptotic process
Child terms with annotated genes: negative regulation of vascular associated smooth muscle cell apoptotic process (11)
Aspect: biological process
Evidence codes: IDA direct assay; IEA electronic annotation; IMP mutant phenotype; ISO sequence orthology; ISS sequence or structural similarity

Genes annotated directly (16):
- Lypd3 (Ly6/Plaur domain containing 3): involved in, IEA; ISO
- Gsk3b (glycogen synthase kinase 3 beta): involved in, IMP PMID:21557011
- Apoh (apolipoprotein H): involved in, ISO
- Esr1 (estrogen receptor 1): involved in, IMP PMID:21808025
- Lrp6 (LDL receptor related protein 6): involved in, IEA; ISO
- Rbpj (recombination signal binding protein for immunoglobulin kappa J region): involved in, IMP PMID:15247148
- Edn1 (endothelin 1): involved in, IDA PMID:16857764
- Igf1 (insulin-like growth factor 1): involved in, IMP PMID:20724525; ISO
- Gria4 (glutamate ionotropic receptor AMPA type subunit 4): involved in, ISO
- Agtr1a (angiotensin II receptor, type 1a): acts upstream of or within, ISO
- Map2k5 (mitogen activated protein kinase kinase 5): involved in, IMP PMID:20724525
- Stub1 (STIP1 homology and U-box containing protein 1): involved in, IMP PMID:19483080; ISS; IEA; ISO
- Mapk7 (mitogen-activated protein kinase 7): involved in, IMP PMID:20724525
- Dipk2a (divergent protein kinase domain 2A): acts upstream of or within, ISO | involved in, ISO
- Arrb2 (arrestin, beta 2): involved in, IMP PMID:19171933
- Mir21 (microRNA 21): involved in, IMP (occurs in vascular associated smooth muscle cell) PMID:17478730; IDA (occurs in vascular associated smooth muscle cell; part of hydrogen peroxide-mediated programmed cell death) PMID:19158092

Further genes annotated to more specific terms (9):
- Cftr (CF transmembrane conductance regulator)
- Dnmt1 (DNA methyltransferase 1)
- Gapdh (glyceraldehyde-3-phosphate dehydrogenase)
- Mir106a (microRNA 106a)
- Mir138-1 (microRNA 138-1)
- Mir138-2 (microRNA 138-2)
- Mir17 (microRNA 17)
- Mir210 (microRNA 210)
- Slc7a5 (solute carrier family 7 member 5)
